Organism: Caenorhabditis elegans
Source: WormEnrichr library Anatomic Associations WormBase 2018
Set type: genes associated with an anatomical structure

Genes (22):
- unc-42 (Homeobox protein unc-42)
- wrk-1 (Ig-like domain-containing protein)
- unc-9 (Innexin;Innexin unc-9)
- cho-1 (High-affinity choline transporter 1)
- unc-47 (Vesicular GABA transporter)
- ncam-1 (NCAM (neural cell adhesion molecule) homolog)
- syg-1 (Ig-like domain-containing protein;Synaptogenesis protein syg-1)
- flp-19 (WANQVRF-amide)
- sox-2 (HMG box domain-containing protein;Transcription factor sox-2)
- cam-1 (Tyrosine-protein kinase receptor cam-1)
- nhr-67 (Nuclear hormone receptor family member nhr-67)
- rig-1 (neuRonal IGCAM)
- grk-2 (G protein-coupled receptor kinase 2)
- mbr-1 (Mblk-1-related factor 1)
- ceh-10 (Homeobox protein ceh-10)
- inx-8 (Innexin-8)
- inx-17 (Innexin-17)
- unc-103 (Cyclic nucleotide-binding domain-containing protein;Potassium voltage-gated channel unc-103)
- unc-7 (Innexin;Innexin unc-7)
- che-7 (Innexin)
- ttx-3 (LIM/homeobox protein ttx-3)
- unc-17 (Vesicular acetylcholine transporter unc-17)

Set: AIN(WBbt:0006815)
